Organism: Aspergillus nidulans FGSC A4
Source: Gene Ontology annotations
Aspect: molecular function
Further genes annotated only to more specific terms: 394
Evidence codes: IEA electronic annotation

Genes annotated directly (2):
- ANIA_11110 (putative alanine--tRNA ligase): enables, IEA
- ANIA_07490 (MT-A70 family): enables, IEA

GO term: catalytic activity, acting on a nucleic acid
Catalytic activity that acts to modify a nucleic acid.
Identifier: GO:0140640
Parent terms: is a catalytic activity
Child terms with annotated genes: helicase activity (70); nuclease activity (118); mRNA cytidine N-acetyltransferase activity (1); catalytic activity, acting on DNA (152); catalytic activity, acting on RNA (248); annealing activity (2)
